Organism: Homo sapiens
Source: Harmonizome dataset GeneRIF Biological Term Annotations
Set type: biological term
Association: gene-biological term associations from literature-supported statements describing functions of genes
Measurement: association by literature curation

Genes (39):
BCHE, STAB1, PPP1R2, CYREN, XYLT2, BRCA2, SLCO1B1, KIT, KCNH2, PTPRS, ZG16B, DMBT1, ITGB2, RIC3, DPH5, SLCO1B3, FAR1, CSNK2B, CFTR, SCN4A, KCNQ1, P2RY12, SLC26A2, IZUMO1, ABCC1,
PRND, GUCY1B1, IGF1, APP, PTGS2, SPHK1, CSNK2A1, POMC, ATP7B, SUSD4, ITGAM, FPR2, CHRM1, PRNP

Gene list: hamster
